Phenotype: RNA accumulation: decreased (edelfosine)
Species: Saccharomyces cerevisiae S288C
Database: Saccharomyces Genome Database phenotype annotations
Parent terms: is a RNA accumulation: decreased

Genes whose perturbation gives this phenotype (1):
- SIR4 (chromatin-silencing protein SIR4): activation, classical genetics, reduction in the edelfosine-induced expression of COS5 mRNA, assayed by qPCR PMID:37042812; null, classical genetics, reduction in the edelfosine-induced expression of COS10 mRNA, assayed by qPCR PMID:37042812
